microRNA set: Carcinoma Squamous Cell
Species: Homo sapiens
Database: miEAA, miRWalk Diseases mature

microRNAs (44):
hsa-miR-137-3p, hsa-miR-630, hsa-miR-16-2-3p, hsa-miR-133b, hsa-miR-184, hsa-miR-222-3p, hsa-miR-181a-5p, hsa-miR-31-5p, hsa-miR-204-5p, hsa-miR-99a-5p, hsa-miR-125b-5p, hsa-miR-296-5p, hsa-miR-200c-3p, hsa-miR-18a-3p, hsa-miR-210-3p, hsa-miR-221-3p, hsa-miR-145-5p, hsa-miR-125a-5p, hsa-miR-98-5p, hsa-miR-193a-5p, hsa-miR-138-5p, hsa-miR-205-5p, hsa-miR-489-3p, hsa-miR-596, hsa-miR-21-5p,
hsa-miR-203a-3p, hsa-miR-31-3p, hsa-miR-34a-5p, hsa-miR-24-3p, hsa-miR-101-3p, hsa-let-7a-5p, hsa-miR-124-3p, hsa-miR-100-5p, hsa-miR-193a-3p, hsa-miR-10b-5p, hsa-miR-15a-5p, hsa-miR-373-3p, hsa-miR-374a-5p, hsa-miR-7-5p, hsa-miR-519a-3p, hsa-miR-135b-5p, hsa-miR-143-3p, hsa-miR-1-3p, hsa-miR-133a-3p
